# Sertoli cell-only syndrome

Organism: Mus musculus
Source: Rat Genome Database disease ontology annotations
Evidence codes: IAGP association of genotype and phenotype; ISO sequence orthology

A male infertility disease characterized by male sterility, has material basis in azospermia without abnormal sexual development.

Genes annotated directly (4):
- Mast4 (microtubule associated serine/threonine kinase family member 4): IAGP from MouseDO
- Dmc1 (DNA meiotic recombinase 1): IAGP from MouseDO
- Nupr1 (nuclear protein transcription regulator 1): IAGP from MouseDO
- Hnrnpl (heterogeneous nuclear ribonucleoprotein L): ISO PMID:22245417

Identifier: DOID:0050457
Synonyms: Del Castillo syndrome; germinal cell aplasia
Parent terms: is a male infertility; is a syndrome
